Organism: Homo sapiens
Source: miEAA, NPInter mature

microRNAs (4):
hsa-miR-186-3p hsa-miR-193b-3p hsa-miR-328-3p hsa-miR-615-3p

microRNA set: ABT1
